Cell type: Te cells, Blood
Species: Mus musculus
Database: singleCellBase
Papers: Physiological expression and function of the MDR1 transporter in cytotoxic T lymphocytes
Tissue: Blood

Markers, PMID 32302378 (1):
Klrg1
